Set: midbrain-hindbrain boundary morphogenesis
Species: Homo sapiens
Database: Harmonizome dataset GO Biological Process Annotations 2015
Description: The process in which the anatomical structure of the midbrain-hindbrain boundary is generated and organized. The midbrain-hindbrain domain of the embryonic brain is comprised of the mesencephalic vesicle and the first rhombencephalic vesicle at early somitogenesis stages. An organizing center at the boundary patterns the midbrain and hindbrain primordia of the neural plate. (Gene Ontology, GO_0021555)
Link: http://amigo.geneontology.org/amigo/term/GO:0021555
Set type: biological process

Genes (4):
GBX2, KDM2B, HES3, HES1
